Phenotype: persistent cloaca
Species: Mus musculus
Database: Mouse Genome Informatics, Mammalian Phenotype annotations of single-gene genotypes
Description: persistence of an early embryonic state in which the urinary, genital, and gastrointestinal tracts remain confluent and communicate with the exterior through a single perineal opening; due to failure of the urogenital septum to divide the embryonic cloaca into rectal and urogenital portions
Identifier: MP:0003129
Synonyms: cloacogenic bladder; congenital cloaca
Parent terms: is a abnormal renal/urinary system morphology; is a abnormal digestive system development; is a abnormal reproductive system development

Genes whose perturbation gives this phenotype (2):
- Efnb2 (ephrin B2): Efnb2<tm1Henk>/Efnb2<tm1Henk> PMID:15223334
- Sall4 (spalt like transcription factor 4): Sall4<tm1Brd>/Sall4<+> PMID:17216607
